Transcription factor: FEZF2 (FEZ family zinc finger 2)
Species: Homo sapiens
Database: ChEA3 tissue library, retina
Content: genes co-expressed with the factor in samples of this tissue

Co-expressed genes (300):
LY6H SORCS2 MVB12B ADGRA1 PTPRO VSX2 CADM3 CUX2 PRDM13 LRRN3 COL2A1 SOX2 SIX6 FYN SORCS1 JAKMIP2 RIMS3 SRGAP3 SEMA6A ZSWIM5 MEIS1 FXYD6 ACTL6B NR2E1 CASTOR3P
RASA4 DTX4 KCNMB4 AIF1L MAB21L1 NEUROG2 THSD7A NSG2 NWD2 MAGI1 ADGRB3 PTPRD PCDH8 GRIA4 DCLK2 RBM4B IP6K2 ARHGEF26 DLL1 ZNF608 FBXW7 MTERF2 KLHDC8A TMTC2 NCAM1
TEKT2 BARHL2 PLPPR1 CGN ADGRL2 BHLHE22 STOX2 PAX6 NES EPHB2 TRH GTF2IRD2B CNIH2 RNF144A CLVS1 SSBP2 TMEM178A FOXN4 ASTN1 RGS12 KMT5B ZNF248 USP47 DENND11 RGS8
ZNF385D FAM110B GRIA1 STMN4 PTF1A MAP6 TRIM67 LSM11 B3GALT2 METTL3 GPR153 BEND5 EEPD1 HEYL ZHX2 RP11-96L14.8 CRB1 PLXNC1 MAPK8 ASCL1 MYB TRIM24 NYAP1 EFS RASA4B
TUBB2B C3orf70 TENM4 ARHGAP21 LMBR1L CACNA2D2 ZEB2 ATP6V1B1 PCGF3 MTERF4 ARHGEF19 PURG CSRNP3 CELF3 CRACD CRIP3 PHF2 PLCH1 RASSF4 ZFP62 PSD2 ZNF3 TMTC4 MSI1 DISP3
GRIP1 FAM184B C2CD5 PLXNA2 NRCAM TFAP2B SCN3A KIDINS220 SEMA5B SCN2A FZD5 CXXC4 STX18 TOX ZNF662 CRMP1 ZNF423 TMEM132D STRIP1 SMIM18 GATB ADGRL3 RCOR2 RP3-403A15.5 CDH20
DPYSL5 CTD-2195M15.1 TTC21B MEGF10 CD200 CHD7 ZNF704 SLC4A8 NNAT RBM5 WDR48 ST6GAL2 MAPK10 BACH2 GRM3 MACROH2A2 TRIM71 KIAA1549 CEP41 PTPN5 MEX3A CELF5 SYT11 RP11-798K23.5 EPHA5
BRSK2 CTNND2 DNMT3A TP53AIP1 CAMK4 KIT RSPH9 KDR MOB3B HECTD4 SEMA6C ADAM1A STON1 DAPK1 DCLK1 GLI3 DMTF1 LRRC3B HES5 TUBA1A FGFBP3 ZIC2 CCNA1 SHD LGR4
KALRN SLC25A27 WDR19 ILDR2 AGAP4 EPC2 ST18 RORB PTCH1 RALYL FSTL4 LANCL2 NPTX2 ANKRD65 NRARP ATL1 GRIK2 TFDP2 LHX9 PRRT4 DPY19L2 P2RY12 TMEM151B ZDHHC8BP TAGLN3
ZNF354C KAT6B ZNF300 CXCR4 GALNT8 PTPRG CLASP2 BCL7A PKIA GABBR2 LRRTM2 KCNK4 LFNG ANGPTL1 GRIA2 FAM131B ABCC8 TRIB2 RP11-248C1.3 KANSL3 INPP5F VPS45 KIF5C HGFAC GRIN3A
FGF9 MARCKSL1 LRRTM3 ZNF596 ACAP3 KLF12 TRDMT1 ZFTA JPH4 KCNQ2 FAM168A SUPT7L ZXDC TOP2B NBEA REV1 ITFG2 SBK1 GDPD2 GTF2IP1 CNR1 CNTRL MIR1915HG SLCO5A1 FAM193B
GPM6A HMX1 AGPAT4 MACROH2A1 PTPRZ1 ZNF250 MYO16 GDAP1L1 SLC35E2B MTMR9LP SYT6 CLK1 ZNF521 MCF2L APBB3 RIPOR2 NSD1 PPIEL AP4B1 GABBR1 AL022345.10 BCHE TAC1 ZBTB10 EPM2AIP1
